Organism: Homo sapiens
Source: ChEA3 tissue library, prostate
Content: genes co-expressed with the factor in samples of this tissue

Co-expressed genes (300):
MAP3K1 CREB1 EIF2AK3 ZNF267 SPOPL ACVR2A TAOK1 PEX1 WRN ZRANB1 DCP1A KIF27 SGMS2 ARAP2 ZNF701 HMBOX1 GAN CCDC150P1 ARK2N HAPSTR1 MOSMO CPEB2 KDM7A LRRC37B CASP8AP2
XRN1 CYLD STX17 RNF103 MORC3 ZNF518A ZNF718 CCPG1 LARP1B CSNK1G1 RP11-255H23.2 TMEM161B CCDC186 TAF1 BMS1P2 RAPGEF2 CD99P1 FNIP1 KLF3 PDXDC2P POLK MTRF1L INO80D ZNF702P RP11-632K20.2
MMAA SMIM31 BACH2 SUZ12P1 BAALC ZNF550 LCORL NIPBL KCNJ13 DENND6A PARGP1 ROCK1 SIAH1 NFATC3 PHF3 USP47 ZNF525 SLK RAB27B EIF4ENIF1 USP3 FBXL13 CYP2G1P YTHDF3 BBOF1
ITSN2 SNRK ZNF721 CHL1 CEP350 IL6ST RESF1 TLR2 KIAA0040 SETX SUGT1 POLR1HASP CTTNBP2NL BTBD3 JMY PDXDC1 HYCC2 FCHO2 ZNF808 HDX GABARAPL1 ROCK2 RIC1 ZNF23 DNAJB14
PTEN FAM91A1 RP11-477J21.2 UBE2Q2P2 NKAPP1 TET2 TPTEP1 FBXW10B SMG1P2 METTL15 CSNK1A1 RP11-815J4.6 APC CPEB4 RP11-381O7.3 ZC3H6 UBXN8 ZNF141 MED13 IDI2 RP11-55J15.2 PKD1L3 PRICKLE2 GRAMD2B CR848007.2
USP6NL STRN ZC3H12B USP53 ZNF608 SBF2 DYRK2 TMEM238L MT1H OR2A9P LATS1 WDFY3 DENND4C SLC71A3P BRAF ZNF654 RPL7P52 RP11-1277A3.2 UHRF2P1 ASXL3 USO1 ZNF154 HIVEP1 RCN1 ZNF512
BMS1P7 RP11-295P9.13 RP11-236F9.2 ANKRD18CP LGALS17A AKR1C8 FRYL REST ZNF322 RP13-210D15.9 GOLGA4 RP11-73B2.6 RP11-157L3.6 EHBP1 PLGLB2 CCDC146 RP11-407P15.1 ZNF529 BACH1 LYST ZNF140 KIZ SLC22A4 ATAD2B RP11-330M2.4
PIP5K1B ERCC6L2 C21orf91 CNOT4 GNRHR ATXN7 CDC40 RP11-697N18.3 UGT2A3 SDHAP1 RP11-141C7.2 GS1-114I9.3 SMAD1 SAA2-SAA4 ZNF839P1 AF011889.5 CTD-2666L21.1 CLEC20A PA2G4P4 RP13-33H18.1 PLGLB1 SPINK7 OR2A1 RP11-419C5.2 CLCP1
CTD-2104P17.1 PDPK2P ARHGAP42 RPL23AP51 IL6 FDPSP7 DYRK1A GPR79P MRAP ZNF197 CLDN34 GS1-124K5.8 TCAF2P1 XX-FW81066F1.2 PARP4P3 ZCCHC7 BMS1P1 ZNF345 BPIFB9P BMS1P3 TRMT44 SEPTIN7P6 RP11-113C12.4 ZNF805 AC093063.2
ZNF727 RP11-15B24.5 LRRC37BP1 CTD-2313N18.7 TMEM247 CHM AC016582.2 INHCAP MTUS1 DEFB109B RAB40A ZNF417 TSSK1B TCP11L2 AFF4 MINDY2 SOS1 SLC30A5 PGGT1B PCM1 RP4-809F18.1 REG3A HSFY2 RP11-848P1.9 RICTOR
OR2A7 GOLGB1 ANKFN1 PRPF18 RP11-1223D19.1 ADH1A MTHFD1P1 RP11-100G15.10 SPDYE18 RC3H1 SUGT1P3 GFPT1 RP11-605P22.1 SESTD1 ANKRD62P1 AC025263.3 AC007228.8 AC004381.8 RP5-937E21.8 CLEC19A ZNF28 GAB1 ENPP7P4 KLF17P2 ZBTB45P1
RP11-536C10.20 GLUD1P6 PPP1R2P1 TRGV1 ZNF880 PRSS51 CRYBG3 ZNF292 AC027682.1 TRGV5 ALPI C5orf67 CSH1 RP11-586K12.13 MRPL35P3 IKZF2 MRPL42P4 RP11-303G3.6 RP11-574E24.3 RP13-228J13.10 ADGRE1 RP4-777O23.3 LINC00431 RP11-1221G12.2 SEC24B

Transcription factor: TMF1 (TATA element modulatory factor 1)
